Organism: Mus musculus
Source: miEAA, miRPathDB GO Biological process mature

microRNAs (3):
- mmu-miR-142a-5p
- mmu-miR-186-5p
- mmu-miR-27a-5p

microRNA set: positive regulation of neuron projection development
